Gene set: Pyruvic acid (HMDB00243)
Species: Homo sapiens
Database: Enrichr library HMDB Metabolites
Set type: enzymes and proteins linked to a metabolite
Resource: http://www.hmdb.ca/downloads

Genes (47):
- ABAT (4-aminobutyrate aminotransferase)
- ADCY1 (adenylate cyclase 1)
- ADCY2 (adenylate cyclase 2)
- ADCY3 (adenylate cyclase 3)
- ADCY4 (adenylate cyclase 4)
- ADCY5 (adenylate cyclase 5)
- ADCY6 (adenylate cyclase 6)
- ADCY7 (adenylate cyclase 7)
- ADCY8 (adenylate cyclase 8)
- ADCY9 (adenylate cyclase 9)
- AGXT (alanine--glyoxylate aminotransferase)
- AGXT2 (alanine--glyoxylate aminotransferase 2)
- AMD1 (adenosylmethionine decarboxylase 1)
- CTH (cystathionine gamma-lyase)
- DAO (D-amino acid oxidase)
- DLAT (dihydrolipoamide S-acetyltransferase)
- DLD (dihydrolipoamide dehydrogenase)
- GPT (glutamic--pyruvic transaminase)
- GPT2 (glutamic--pyruvic transaminase 2)
- HACL2 (2-hydroxyacyl-CoA lyase 2)
- HDC (histidine decarboxylase)
- LDHAL6A (lactate dehydrogenase A like 6A)
- LDHAL6B (lactate dehydrogenase A like 6B)
- LDHB (lactate dehydrogenase B)
- LDHC (lactate dehydrogenase C)
- LDHD (lactate dehydrogenase D)
- ME1 (malic enzyme 1)
- ME2 (malic enzyme 2)
- ME3 (malic enzyme 3)
- MPST (mercaptopyruvate sulfurtransferase)
- NPL (N-acetylneuraminate pyruvate lyase)
- PC (pyruvate carboxylase)
- PDHA1 (pyruvate dehydrogenase E1 subunit alpha 1)
- PDHA2 (pyruvate dehydrogenase E1 subunit alpha 2)
- PDHB (pyruvate dehydrogenase E1 subunit beta)
- PISD (phosphatidylserine decarboxylase)
- PKLR (pyruvate kinase L/R)
- PKM (pyruvate kinase M1/2)
- SDS (serine dehydratase)
- SLC16A1 (solute carrier family 16 member 1)
- SLC16A2 (solute carrier family 16 member 2)
- SLC16A3 (solute carrier family 16 member 3)
- SLC16A4 (solute carrier family 16 member 4)
- SLC16A5 (solute carrier family 16 member 5)
- SLC16A6 (solute carrier family 16 member 6)
- SLC16A7 (solute carrier family 16 member 7)
- SLC16A8 (solute carrier family 16 member 8)
